# hsa-miR-4459

Organism: Homo sapiens
Source: Harmonizome dataset TargetScan Predicted Nonconserved microRNA Targets
Set type: microRNA
Association: target gene-microRNA associations predicted using nonconserved miRNA seed sequences
Measurement: association by computational motif search

Genes (1068):
SLC18A1, SLC17A5, KCNA7, TPSAB1, CDH24, PSG1, CCKBR, HLA-DQA1, KDSR, MROH9, PREP, TPSB2, MCAT, CMC4, SPTBN1, MPC1L, GPR15LG, PRPF8, CZIB, TBC1D23, MTG1, ZNF211, APCDD1L, IRF2BP1, SMAGP,
ITPKB, TKT, CYP3A43, CD300LD-AS1, CLEC2A, BLOC1S2, ZNF35, TMC8, MYO1A, TERF2, HYDIN, SHE, KIF2B, ENSA, LCN10, TRAF3IP2, USP53, ADAMTSL4, TMEM63C, AOPEP, SMUG1, UMPS, THAP11, UCKL1, AKAP10,
COL4A6, KBTBD11, LIPM, SLC25A17, FAM124B, RAB11FIP5, CYP3A7, TLR4, C1QL2, ORC2, MTMR10, RBM4B, PACSIN1, F8, CLOCK, ACSL5, HIP1R, SUDS3, PDE4A, LRRC27, UNKL, KLHDC3, PDCL, DENND10, OR7A5,
CDH23, IL9R, CTXN3, ZNF592, SEC14L3, MAPK1, SERPINA3, RFC1, KLHDC10, AMIGO1, SOWAHD, TMEM105, CABP5, CCDC88B, KRT16, ZKSCAN1, SCLY, TRIM29, AK9, EXOSC1, PSORS1C2, SLC7A2, ZNF530, ZNF69, ZBED1,
SYS1, MMP11, TCN2, DDX52, DDX55, ICAM1, MADCAM1, ARHGEF26, SCAP, LRRC61, THRSP, MED18, CD300C, CCDC60, ZBTB49, SIRPB1, TMT1B, ELMO2, THAP3, TMEM176A, CD209, ALOX15, SOX3, CD2, S100PBP,
PUDP, AKAP8, PIP5KL1, E2F6, PTPRC, TMIE, SLC25A19, COL6A6, SP140, CYP3A4, GSS, BARX2, PHLDB1, DDX18, C15orf40, MSH5, RPF1, POU2F3, IARS2, IFIT1B, SF3B4, NFASC, RCAN3, ZNF726, PRPSAP1,
ARX, INKA2, RAB3GAP1, IFT81, C22orf39, ZNF384, KCTD12, EFCC1, ALDH1B1, ENTR1, ZNF490, CRKL, ZC3H12A, ZC3H12D, ZNF277, EXOC3-AS1, GATD1, KLK2, DENND1B, ZDHHC22, RPS20, SNAPC2, NIPAL4, HPN, LUC7L,
LHFPL5, DRC8, CEBPA, IGFL1, OLR1, CDCA7L, MANBAL, PRPF3, SHOX, ADIRF, STARD4, LAMP2, MYNN, KCNK10, CALD1, DBNDD1, TMEM52B, PCBD2, AMIGO3, MICB, SUMF2, PLXNA3, GNAQ, RNF8, EPM2A,
DZIP1L, ANKS6, SLC30A5, PAX5, KCNJ4, SLC25A42, KLRD1, ZNF461, RFT1, SELPLG, MAMSTR, SRSF2, SRSF8, ZNF587, SCARA3, AUNIP, SNX21, POLR2J2, CXCL16, CCDC92, MTFMT, MELTF, SLC1A7, CARNMT1, RIC1,
GPX6, PHACTR2, SYCE1, SFTA2, UNC5B, SP140L, ZNF213, FECH, CRCP, LRRC25, SCD5, LRRC1, HDGF, IGF1, MAPK9, CCL15, CD59, PINK1, DNAJC14, NRM, SALL4, PCP4, CLXN, OR56A1, PLAT,
NCR3LG1, PDCD7, RAB39A, MGST2, PRKG2, NUTM2G, PAQR5, CBFA2T3, APOL6, CYP2W1, PSMA5, SDSL, ZC3HAV1L, PRC1, ORMDL3, UPK3BL1, SNAI1, SLC2A10, MPP2, SDK1, MYO1C, MCPH1, B3GNT9, KRT77, IL6R,
RAPGEFL1, TPM3, OXTR, FBLN1, SNX8, FANCD2, ZNF713, RPP30, GUF1, TYW1B, HSD3B7, SPRY4, PDYN, ZCCHC4, SDHAF2, TPBGL, PIGW, RPL36A, C1orf210, ZDHHC19, MYO18A, HOXC5, SLC12A8, SLC11A2, POLD3,
GON7, RBM48, DYNAP, POU2F1, TYW1, CEACAM7, ZNF527, SELENOF, STEEP1, CPN2, MACROH2A2, GLDN, CD24, PLCD3, LHX5, IFFO2, ZNF512, LRP2, TBCCD1, CHKA, C2CD4A, TADA3, MIEF1, DLL1, FEZF2,
CALML3, PACRGL, ECM2, IL36RN, TMEM86A, EPN2, SNTN, TICAM2, SLC71A2, NDUFAF4, FCAR, ARGFX, THEM6, MMACHC, SCNM1, POLE, CLASP2, CLEC2B, RDH16, RHOC, C1orf174, SLC27A1, RHO, HEPHL1, WNT8A,
ARSD, ZNF716, TNFAIP8L2-SCNM1, FREM2, FRMD8, TPST1, MAGEA5P, ANKRD26, MTDH, AGMAT, SACK1A, AKAP13, ZNF500, PDE6B, ZNF780A, SIX2, EIF2AK2, SNRPE, PPP2R5A, PTPRS, POLR2J3, ANXA11, CBLN3, CXCL12, SCYL2,
TLR1, ANLN, TIMM13, LOC100533997, TMED7-TICAM2, ARPC5, GPR132, MLANA, VPS33A, OR7D2, TEDDM1, APOBEC3F, CNP, MARF1, GIPC1, MPHOSPH8, ASXL3, MRPS6, DLX3, HLA-DOA, MAP6, PLEKHF1, EPHA10, GATD3, TRAPPC9,
COPS8, ANKS4B, LTO1, TBC1D9B, TAF7L, PDXDC1, SYNE3, CST5, POLE3, CYP8B1, ZNF2, BRD4, PALMD, ME2, AK2, ACKR2, PPEF2, REEP4, TIMM50, TGM2, PPP1R12C, ANGPTL4, SLC35E2A, HMMR, SDC4,
MEAK7, C6orf89, SPTB, CRYAA, RAC2, RASSF5, TTC9, CCDC32, DPPA4, AFMID, MTHFR, MROH1, GCC2, ZNF324B, RPS6KA5, UQCC6, KNSTRN, TRPV3, SNX6, SLC30A2, ASB16, COL8A2, LRRC55, DCDC1, SS18,
C1orf198, ZBTB45, QKI, NANOS2, TANGO2, PI16, SACK1H, BNIPL, WDR82, NUAK2, SLC5A7, MLLT11, ABCC3, ZMAT4, COXFA4L2, FEZ1, ARHGAP6, TMEM235, FAABTP, MCF2L2, TAF8, SLC12A7, CASP14, HID1, GPR37L1,
ZNF442, ASB5, VDAC3, PHF19, KNOP1, ITGA4, DLGAP2, ST7, ACSS2, EXD1, WWOX, FAM204A, LRRC37A2, PDPN, AP5B1, ENO2, TAS2R20, VPS53, PVR, MROH8, CCL16, TBXA2R, CPA4, CAMTA2, AARSD1,
HSD17B13, CDC20B, TTLL11, RFX7, CDR2L, INSC, PKLR, CLK2, TMEM59, ACTR10, ACTR1A, ZNF385C, FAM120C, AOC3, ADGRF5, LIMK2, USH2A, CACNG7, TMEM220, FLOT1, FIBCD1, TERF1, MUC21, IFI6, MCC,
ZNF618, PLEKHB1, LRRC37A, NAGA, SNAP25, SLC30A6, CNN2, RAB3A, KCNJ5, OTULINL, LRTOMT, RALYL, TRIM13, ADM, MOCS3, IDH2, FGD5, ARID3B, CD4, FA2H, GPR4, DDX19A, RAB15, CHRD, ARHGEF39,
CLEC17A, HIVEP3, OOSP2, POLR1G, TNPO1, NOB1, VSIG1, MISO1, CEACAM8, SEMA4G, TIA1, ITGAX, VPS13C, MACROD2, OBSCN, C10orf105, SPRYD4, N4BP2L1, INSYN2A, LRRC37A3, LSM5, ZNF493, PLAC4, GDPD4, MTCP1,
ILDR2, CDCA5, P2RX1, WWC2, SSR1, AFAP1L2, CYP4F22, TMEM209, KCNS1, GRINA, DPT, MRPS27, NGFR, RUFY3, RAB8A, JAML, GEMIN7, DSEL, RBM8A, KLHL29, PSTPIP2, HOXB7, FEM1C, ZC3H15, IL2RB,
CCDC34, GTPBP3, TPMT, SP7, SIGLEC8, KSR1, RABL2A, RABL2B, ARHGAP30, RCSD1, C19orf25, DCUN1D3, CCDC141, IRAK2, MCCC2, TMT1A, PLXDC1, ROBO1, PPP3R2, AKAP12, CFHR5, FAM3B, NKX3-1, SPSB1, RBBP9,
OAS2, IFNLR1, NEMP2, SETDB2, MC1R, GUCY1A1, LZTS1, EXOC3L2, HIF1AN, METTL6, CSF1, ANO7, ANKS1B, ELP3, KCNJ5-AS1, EZR, SLC35F2, INSL3, PNO1, ZYG11A, MAP7, AFG2A, NRIP3, CTC1, NEDD8,
BCLAF3, POLR3B, FOXJ2, OLFML1, S100A16, ZC3H18, ATP6V0A1, FBXO31, FBXL3, GBA2, ABHD17B, PLA2G4D, FCSK, MRTO4, DAND5, DLG3, USP31, CD83, IFT54, IL18BP, HNRNPH3, KLHL25, IRX6, ADAMTS18, GALP,
EFR3A, SPTSSA, TCEAL2, RETREG1, PARD6B, KCNE4, ZNF324, TGFBR2, CD2BP2, NDUFA7, PSMC2, QARS, PRR20A, MED20, FOXL2, FER1L5, ZNF850, SPAG16, DPF3, LSM14A, PRR20B, PRR20C, PRR20D, PRR20E, TLE4,
CACNA1G, SLC25A15, CLDN6, OLA1, SIN3A, ALKBH5, THOC3, RMND5A, TMEM196, APLP2, GIPC3, SELENOM, CHST3, AGXT, SLC25A35, SPRR4, FCRL2, ABCB5, SUPT4H1, RMDN1, SYNPO, TCP10L, CDH15, CREG1, ITSN1,
PHAF1, MRPS18A, LEPROT, UBE3C, RAD51B, CERKL, CST2, CST1, CST4, CCDC3, CAV1, ZHX3, MANEA, C11orf68, FUT1, UBAP2L, OR2H1, PADI3, ANXA9, CDC26, GNB1, CKAP2L, FLNC, IGFN1, HOXB3,
FBRS, ANKRD49, FBLIM1, NUDT19, SGTA, CPSF7, SREBF1, RAB2A, HAPLN4, GFI1, WLS, TAOK3, LRRC57, ATXN7, HAVCR2, H1-0, ADAMTS2, RACGAP1, KHDRBS1, SRL, ZNF90, E2F1, TMEM92, TMEM231, FARP1,
MUL1, COG3, TMEM41B, CDK5R2, NFKBIA, RNF187, CST3, RTL8B, TRIOBP, SMTNL2, MYH9, PHF12, PRRC2B, SKA1, ZW10, PPFIA4, BCL2L15, VSNL1, TMTC2, RNF207, SYNPO2, SLC4A1, FBXL20, SLCO1A2, PRDM9,
PCDH17, STAT5A, SNAPC3, CHRAC1, MRPS16, MEFV, GART, ARL2BP, SLC47A1, TAGLN3, RABIF, PCNX2, TBC1D16, SV2C, EFHC1, NEK2, HTR2A, LY75, CDON, KANK4, AK3, HECW1, MRFAP1L1, AGBL1, FAM114A1,
SHISA6, CD101, SNX15, ELMOD3, TNFSF9, B3GNT7, MDM4, SRP68, SLC2A11, HAUS5, MARCKSL1, SNAP23, EFNA3, KREMEN1, CACNA1F, ZBTB40, CYTIP, CD1D, RHOF, IDH1, LURAP1, RNF157, SHC1, TRIM67, AP2M1,
POLR2F, TVP23A, ACP3, TLR8, GSR, MRPL33, IGF1R, BRMS1, PRPF38A, GAPT, DOK3, RPL28, APOBEC3C, CEP164, TMEM106C, ZNF70, KRTAP2-1, UPK1A, LMBR1L, SERPINB9, SLC25A32, HOXA1, PLAC8, UGDH, FBXO41,
WNT7B, TECPR1, PXMP4, DAPK2, KRT38, STK10, POLD4, SLC13A3, SLC13A5, SPAG11B, SPAG11A, CLPS, AJAP1, PEDS1, DTD2, GALNT10, TK2, FLCN, SLC22A5, ZPLD1, STAG3L1, WNT5A, HNRNPUL1, WDR20, TRAF7,
PFKFB2, IL23A, OSMR, TCEAL4, SP6, MLF2, RAPH1, KRT78, MRO, TMEM128, STX6, NKTR, SMC1A, BACH1, ADAMTSL5, LRCH4, PLEKHJ1, UCP3, STRIP1, WNT3A, PRSS45P, PTGES, NPAP1, SLC6A7, SEPTIN6,
LILRA6, COL4A5, OAS3, SLC19A4P, RPH3AL, EARS2, MOB3B, FAH, CRACR2A, ST3GAL1, OPN5, SRGAP3, THBS2, USP46, AKNA, FKBP9, STAT1, GCNT3, LPCAT3, WNT1, NAT9, SH2D1B, RFNG, NBN, DENND1C,
SLC11A1, VPS52, DNAJC19, OTUD7B, LAYN, CCL22, GLYATL3, DOC2A, GNG4, CDC50B, PHYHD1, ETS2, GALNT16, ANXA2, LTB4R, TMEM184B, SPON2, LIMD1, WWC1, URB2, G6PC1, CAMK1D, C9orf152, NUGGC, DIRAS1,
HMGA1, CACNA1C, NCOR1, VPS18, SKIDA1, ADAMTS4, ALDH4A1, TGFBR3, CYP11B2, MCM10, KBTBD12, FAM218A, AMBP, MAL, SIN3B, HAP1, ZNF770, ZNF24, SH3TC2, IL1R1, ARHGAP19, SETX, PTK2B, TBC1D1, ST6GALNAC6,
DOK6, PPP2R2C, KRT85, MYO5C, CHST8, TEX28, NKAIN2, NOTCH3, HMGB3, SLC38A5, TMEM185A, PDP2, ZNF511, TRAPPC2, PTDSS2, ADARB1, POU2AF1, SNX33, MTPAP, APAF1, FHDC1, EME1, TMEM108, HCAR2, RELCH,
RAP1GAP2, MAEL, APOL3, TGM6, PPP1R3C, ADAM29, LETM1, GIT1, MMRN2, GRM4, SETD7, RBFOX2, NKD1, RMI1, PPP1R2, CRIP3, PAEP, CD164L2, PPP1R8, BMP8A, OSBPL7, KRTAP10-9, WHRN, TRIM35, MPEG1,
LCE1A, CFAP74, PLPPR2, MECP2, KLHL31, MTNR1B, FANCF, ARMS2, PSME3, CASP10, RRBP1, RNF185, DDX3Y, HS2ST1, EDRF1, CWF19L1, TSTD2, HOXC11

Link: http://www.targetscan.org/cgi-bin/targetscan/vert_70/targetscan.cgi?mirg=hsa-miR-4459
